Disease: K ATP Permanent Neonatal Diabetes
Species: Homo sapiens
Database: DisGeNET, all sources
UMLS: C4321446
Class: Disease or Syndrome

Score below 0.1, mostly text-mined (8):
KCNJ11, INS, ABCC8, EIF2AK3, GCK, HNF1A, FOXP3, PTF1A
